IRAK1 (Homo sapiens): relations recorded in curated interaction databases

IRAK1 interacts with ABHD12 (IntAct/BioGRID) [PMID 32707033]; ACLY (IntAct/BioGRID) [PMID 32707033]; ADAM7 (BioGRID) [PMID 33961781]; AFG3L2 (IntAct/BioGRID) [PMID 32707033]; AIFM1 (IntAct/BioGRID) [PMID 25852190]; AIP (IntAct/BioGRID) [PMID 32707033]; AK2 (IntAct/BioGRID) [PMID 32707033]; AKAP8L (IntAct/BioGRID) [PMID 32707033]; AKT1 (BioGRID/HPRD) [PMID 11976320]; AMBRA1 (BioGRID) [PMID 30166453]; ANAPC4 (BioGRID) [PMID 36736316]; AQP3 (BioGRID) [PMID 33961781]; ARAF (BioGRID) [PMID 29777862]; ATF2 (BIND) [PMID 15546613]; ATP1A1 (IntAct/BioGRID) [PMID 25852190]; ATP5F1B (IntAct/BioGRID) [PMID 25852190]; B2M (IntAct) [PMID 28169297]; B3GNT3 (BioGRID) [PMID 33961781]; BAG2 (IntAct/BioGRID) [PMID 25852190]; BAG3 (BioGRID) [PMID 21903422]; BAG5 (IntAct/BioGRID) [PMID 32707033]; BCL10 (BioGRID) [PMID 16831874]; BCL2L14 (IntAct/BioGRID) [PMID 30833792]; BICD1 (BioGRID) [PMID 28718761]; BLK (IntAct/BioGRID) [PMID 32707033].
IRAK1 interacts with BRD1 (BioGRID) [PMID 31753913]; BRD8 (BioGRID) [PMID 31753913]; BTK (BioGRID/HPRD) [PMID 12724322]; BTRC (BioGRID) [PMID 22851693]; C1QTNF9B (BioGRID) [PMID 33961781]; CAD (IntAct/BioGRID) [PMID 32707033]; CALU (IntAct/BioGRID) [PMID 25852190]; CAMKK2 (BioGRID) [PMID 20562859]; CAV1 (BioGRID) [PMID 16107720]; CCDC47 (BioGRID) [PMID 21903422]; CCDC8 (BioGRID) [PMID 24711643]; CCNF (BioGRID) [PMID 36114006]; CCT2 (IntAct/BioGRID) [PMID 25852190]; CCT3 (IntAct/BioGRID) [PMID 25852190]; CCT4 (IntAct/BioGRID) [PMID 25852190]; CCT5 (IntAct/BioGRID) [PMID 25852190]; CCT6A (IntAct/BioGRID) [PMID 25852190]; CCT7 (IntAct/BioGRID) [PMID 25852190]; CCT8 (IntAct/BioGRID) [PMID 25852190]; CDC37 (IntAct/BioGRID) [PMID 15647277, 32707033]; CDH1 (BioGRID) [PMID 25468996]; CDK1 (IntAct/BioGRID) [PMID 32707033]; CEP104 (IntAct/BioGRID) [PMID 26638075]; CFTR (IntAct) [PMID 36012204]; CHUK (BioGRID/HPRD) [PMID 11096118, 18180283].
IRAK1 interacts with CLEC14A (BioGRID) [PMID 33961781]; CLEC16A (BioGRID) [PMID 36538041]; CLEC2D (BioGRID) [PMID 33961781]; CLN3 (IntAct/BioGRID) [PMID 20562859]; CLPB (IntAct/BioGRID) [PMID 32707033]; CLUH (IntAct/BioGRID) [PMID 32707033]; CNP (IntAct/BioGRID) [PMID 32707033]; COPB1 (IntAct/BioGRID) [PMID 32707033]; COQ8A (BioGRID) [PMID 21903422]; CPEB1 (IntAct/BioGRID) [PMID 35140242]; CPVL (IntAct/BioGRID) [PMID 32707033]; CTCF (BIND) [PMID 15669143]; CUL1 (BioGRID) [PMID 22851693]; CUL3 (IntAct/BioGRID) [PMID 21145461, 35563538]; DDB1 (IntAct/BioGRID) [PMID 32707033]; DNAAF10 (IntAct/BioGRID) [PMID 32707033]; DNAJA1 (IntAct/BioGRID) [PMID 25852190, 32707033]; DNAJA2 (IntAct/BioGRID) [PMID 25852190, 32707033]; DNAJA3 (IntAct/BioGRID) [PMID 25852190, 32707033]; DNAJB1 (IntAct/BioGRID) [PMID 32707033]; DNAJB12 (IntAct/BioGRID) [PMID 32707033]; DNAJC7 (IntAct/BioGRID) [PMID 32707033]; DUSP6 (BioGRID) [PMID 28675297]; DUSP7 (BioGRID) [PMID 28675297]; E2F1 (BIND) [PMID 11799066, 11799067].
IRAK1 interacts with E2F2 (BIND) [PMID 11799066]; E2F3 (BIND) [PMID 11799066]; E2F4 (BIND) [PMID 11799066, 11799067, 15525513, 15782160]; EEF1AKMT3 (BioGRID) [PMID 33961781]; EEF2 (IntAct/BioGRID) [PMID 25852190]; EGFR (BioGRID) [PMID 28065597]; EGLN3 (BioGRID) [PMID 26972000]; EMD (IntAct/BioGRID) [PMID 25852190, 32707033]; ETFA (IntAct/BioGRID) [PMID 32707033]; FADD (HPRD) [PMID 11828002]; FAM174A (BioGRID) [PMID 33961781]; FAM177A1 (BioGRID) [PMID 34799425]; FANCI (IntAct/BioGRID) [PMID 32707033]; FAR1 (IntAct/BioGRID) [PMID 32707033]; FBXW11 (BioGRID) [PMID 22851693]; FGFR4 (IntAct/BioGRID) [PMID 35384245]; FKBP4 (IntAct/BioGRID) [PMID 32707033]; FKBP5 (IntAct/BioGRID) [PMID 32707033, 35271311]; FKBP8 (IntAct/BioGRID) [PMID 32707033]; GAK (IntAct/BioGRID) [PMID 32707033]; GCN1 (IntAct/BioGRID) [PMID 32707033]; GET4 (BioGRID) [PMID 33961781]; GGT7 (IntAct/BioGRID) [PMID 32707033]; GLUD1 (IntAct/BioGRID) [PMID 32707033]; GPR45 (BioGRID) [PMID 33961781].
IRAK1 interacts with GZMH (BioGRID) [PMID 33961781]; H3-3A (BIND) [PMID 15669143]; H3-3B (BIND) [PMID 15669143]; H3-4 (BioGRID) [PMID 18276832]; HAX1 (IntAct/BioGRID) [PMID 32707033]; HDAC1 (BioGRID) [PMID 34709266]; HIGD1A (IntAct/BioGRID) [PMID 32707033]; HLA-A (BioGRID) [PMID 25852190]; HLA-B (BioGRID) [PMID 33961781]; HNRNPF (IntAct/BioGRID) [PMID 25852190]; HPS6 (IntAct/BioGRID) [PMID 32707033]; HRAS (HPRD) [PMID 11744690]; HSCB (IntAct/BioGRID) [PMID 28380382]; HSP90AA1 (IntAct/BioGRID/HPRD) [PMID 15647277, 32707033]; HSP90AB1 (IntAct/BioGRID) [PMID 32707033]; HSP90AB4P (IntAct/BioGRID) [PMID 32707033]; HSPA4 (BioGRID) [PMID 15647277]; HSPA4L (IntAct/BioGRID) [PMID 32707033]; HSPA8 (IntAct/BioGRID) [PMID 15647277, 29568061]; HSPB1 (IntAct/BioGRID) [PMID 25852190]; IKBKB (BioGRID/HPRD) [PMID 11096118, 18180283]; IKBKG (IntAct/BioGRID/HPRD) [PMID 17997719, 18180283, 18347055, 21220427, 23104095, 23986494 and 1 more]; IL1B (BioGRID) [PMID 10823834]; IL1R1 (DIP/BioGRID) [PMID 8599092, 12242293, 12609980, 16024789, 22904187, 24735611]; IL1RAP (BioGRID/HPRD) [PMID 9371760, 9374458, 9426216, 24735611].
IRAK1 interacts with IL1RL1 (BioGRID) [PMID 16286016]; ILVBL (IntAct/BioGRID) [PMID 32707033]; IMMT (IntAct/BioGRID) [PMID 25852190]; IQGAP2 (IntAct/BioGRID) [PMID 32707033]; IQGAP3 (IntAct/BioGRID) [PMID 32707033]; IQSEC1 (BioGRID) [PMID 21903422]; IRAK1BP1 (BioGRID/HPRD) [PMID 11096118]; IRAK2 (BIND/IntAct/BioGRID/HPRD) [PMID 10383454, 12138165, 21903422]; IRAK3 (BIND/IntAct/BioGRID/HPRD) [PMID 10383454, 12138165, 19166926, 21903422]; IRAK4 (IntAct/BioGRID/HPRD) [PMID 11960013, 12538665, 12860405, 16024789, 16951688, 17276401 and 6 more]; IRF4 (IntAct/BioGRID) [PMID 21903422]; IRF7 (IntAct/BioGRID/HPRD) [PMID 15767370, 21903422, 35792897]; ISYNA1 (IntAct/BioGRID) [PMID 32707033]; ITGAM (BioGRID/HPRD) [PMID 11701612]; JAZF1 (IntAct) [PMID 35016035]; JUN (BIND/HPRD) [PMID 10346818, 15546613]; KDM1A (BioGRID) [PMID 34709266]; KLRB1 (BioGRID) [PMID 33961781]; KLRD1 (BioGRID) [PMID 33961781]; LMBR1L (BioGRID) [PMID 31073040]; LMNA (IntAct/BioGRID) [PMID 25852190]; LRRC25 (BioGRID) [PMID 33961781]; LTN1 (IntAct/BioGRID) [PMID 32707033]; MAGED1 (BioGRID) [PMID 21903422]; MAP3K3 (BioGRID) [PMID 17197697].
IRAK1 interacts with MAP3K7 (BioGRID/HPRD) [PMID 12242293, 17197697, 18180283, 19026643, 23244239, 35785771]; MAPK14 (BioGRID/HPRD) [PMID 10346818, 15388348]; MAPK4 (IntAct/BioGRID) [PMID 32707033]; MAPK6 (IntAct/BioGRID) [PMID 26972000]; MAPK8 (HPRD) [PMID 1224229310346818]; MBP (HPRD) [PMID 10346818]; MCM4 (IntAct/BioGRID) [PMID 32707033]; MELTF (BioGRID) [PMID 33961781]; MFSD4A (BioGRID) [PMID 33961781]; MGARP (BioGRID) [PMID 33961781]; MICU1 (IntAct/BioGRID) [PMID 32707033]; MKI67 (IntAct/BioGRID) [PMID 26949251]; MLF2 (IntAct/BioGRID) [PMID 32707033]; MLLT11 (IntAct/BioGRID) [PMID 32707033]; MMS19 (IntAct/BioGRID) [PMID 22678362, 32707033]; MRPL10 (IntAct/BioGRID) [PMID 32707033]; MS4A4A (IntAct/BioGRID) [PMID 30833792]; MSI1 (IntAct/BioGRID) [PMID 32707033]; MTR (IntAct/BioGRID) [PMID 32707033]; MYC (IntAct/BioGRID) [PMID 17314511]; MYD88 (BIND/IntAct/DIP/BioGRID/HPRD) [PMID 9430229, 10383454, 10854325, 11544529, 11960013, 11976320 and 16 more]; MZT2B (IntAct/BioGRID) [PMID 32707033]; NAA40 (BioGRID) [PMID 33916271]; NAAA (BioGRID) [PMID 33961781]; NDUFA9 (IntAct/BioGRID) [PMID 32707033].
IRAK1 interacts with NFKBIA (BioGRID) [PMID 32912968]; NGFR (BioGRID) [PMID 12034707]; NLRP12 (BioGRID/HPRD) [PMID 16203735]; NPAS1 (BioGRID) [PMID 33961781]; NR2C2 (IntAct) [PMID 26752465]; NTRK3 (HPRD) [PMID 12034707]; NUBP2 (BioGRID) [PMID 33961781]; NUP155 (IntAct/BioGRID) [PMID 32707033, 34079125]; NUP188 (IntAct/BioGRID) [PMID 32707033]; NXF1 (BioGRID) [PMID 22658674]; NXPH3 (BioGRID) [PMID 33961781]; OPTN (BioGRID) [PMID 28882891]; PASK (IntAct/BioGRID) [PMID 32707033]; PELI1 (IntAct/DIP/BioGRID/HPRD) [PMID 12496252, 15917247, 16884718, 16951688, 17675297, 17997719 and 5 more]; PELI2 (BIND/IntAct/DIP/BioGRID/HPRD) [PMID 12370331, 12860405, 15917247, 16884718, 17675297, 19081057 and 1 more]; PELI3 (IntAct/DIP/BioGRID/HPRD) [PMID 12874243, 15917247, 16884718, 17675297, 18326498, 19081057 and 1 more]; PFDN5 (IntAct/BioGRID) [PMID 32707033]; PHF21A (BioGRID) [PMID 34709266]; PHIP (BioGRID) [PMID 31753913]; PIH1D1 (IntAct/BioGRID) [PMID 32707033]; PIN1 (IntAct) [PMID 21743479]; PINK1 (BioGRID) [PMID 23244239, 31300519]; PJA1 (BioGRID) [PMID 21903422]; PLEKHA4 (BioGRID) [PMID 31091453]; PLEKHG7 (BioGRID) [PMID 33961781].
IRAK1 interacts with POLR2A (BIND) [PMID 15899964]; POLR2B (IntAct/BioGRID) [PMID 32707033]; POLR3A (IntAct/BioGRID) [PMID 32707033]; PPP1CC (BioGRID) [PMID 28512203]; PPP2CA (BioGRID) [PMID 21708940]; PPP3CB (BioGRID) [PMID 21903422]; PPP5C (IntAct/BioGRID) [PMID 32707033]; PPP6C (IntAct/BioGRID) [PMID 32707033]; PPP6R3 (IntAct/BioGRID) [PMID 32707033]; PRKCD (BioGRID) [PMID 21804018]; PRKCI (HPRD) [PMID 14684752]; PRKCZ (BioGRID/HPRD) [PMID 11937546]; PRKDC (IntAct/BioGRID) [PMID 32707033]; PRKN (BioGRID) [PMID 35256949, 35509820]; PRPF39 (IntAct/BioGRID) [PMID 32707033]; PRPH (BioGRID) [PMID 34079125]; PTGES3 (IntAct/BioGRID) [PMID 32707033]; RBL1 (BIND) [PMID 11799066]; RBL2 (BIND) [PMID 11799066, 15525513]; RC3H1 (BioGRID) [PMID 30209976]; RCAN1 (BioGRID) [PMID 19716405]; RCN1 (IntAct/BioGRID) [PMID 25852190]; RCOR1 (BioGRID) [PMID 34709266]; RHOT1 (IntAct/BioGRID) [PMID 21903422, 32707033]; RIPK2 (HPRD) [PMID 15691841].
IRAK1 interacts with RIPK4 (IntAct/BioGRID) [PMID 26972000]; RNF152 (BioGRID) [PMID 31930677]; RNF31 (BioGRID) [PMID 24491438]; RNF43 (BioGRID) [PMID 34702444]; RNF5 (IntAct/BioGRID) [PMID 32707033]; RNGTT (IntAct/BioGRID) [PMID 32707033]; RPAP3 (IntAct/BioGRID) [PMID 32707033]; RSAD2 (BioGRID) [PMID 30872404, 31921110]; SARM1 (BioGRID) [PMID 21903422]; SASH1 (BioGRID) [PMID 23776175]; SCO2 (IntAct/BioGRID) [PMID 32707033]; SDF2L1 (IntAct/BioGRID) [PMID 32707033]; SDF4 (IntAct/BioGRID) [PMID 32707033]; SEC16A (IntAct/BioGRID) [PMID 25852190, 32707033]; SERPINH1 (IntAct/BioGRID) [PMID 32707033]; SIGIRR (BioGRID/HPRD) [PMID 12925853]; SLC15A3 (IntAct/BioGRID) [PMID 30833792]; SLC16A11 (IntAct) [PMID 28666119]; SLC25A10 (IntAct/BioGRID) [PMID 25852190]; SLC25A13 (IntAct/BioGRID) [PMID 25852190]; SLC25A29 (IntAct/BioGRID) [PMID 32707033]; SLC2A1 (IntAct/BioGRID) [PMID 25852190]; SLC7A5 (IntAct/BioGRID) [PMID 25852190]; SMYD2 (IntAct/BioGRID) [PMID 24981860]; SNRNP200 (BioGRID) [PMID 21903422].
IRAK1 interacts with SP100 (BioGRID) [PMID 31753913]; SPAG9 (IntAct/BioGRID) [PMID 32707033]; SPRTN (BioGRID) [PMID 33567341]; SPTLC1 (IntAct/BioGRID) [PMID 32707033]; SQSTM1 (BioGRID/HPRD) [PMID 10747026, 12034707, 34079125]; SSR1 (IntAct/BioGRID) [PMID 32707033]; SSX2IP (IntAct/BioGRID) [PMID 26638075]; ST13 (BioGRID) [PMID 15647277]; STAT1 (BioGRID) [PMID 12856330]; STAT3 (BioGRID/HPRD) [PMID 15465816]; STIL (IntAct/BioGRID) [PMID 26638075]; STING1 (IntAct/BioGRID) [PMID 21903422]; STIP1 (IntAct/BioGRID) [PMID 15647277, 32707033, 33239621]; STK16 (BioGRID) [PMID 33961781]; STUB1 (IntAct/BioGRID) [PMID 25852190, 32707033]; STYXL1 (BioGRID) [PMID 28675297]; SUGT1 (IntAct/BioGRID) [PMID 32707033]; SUMO1 (HPRD) [PMID 16690127]; SYNE3 (BioGRID) [PMID 34079125]; TAB1 (IntAct) [PMID 12242293, 14743216]; TAB2 (IntAct/DIP/BioGRID/HPRD) [PMID 11518704, 12242293, 18180283, 19675569, 23986494, 24735611 and 2 more]; TAF1 (BIND/BioGRID) [PMID 15899964, 31753913]; TARDBP (BioGRID) [PMID 21903422]; TCP1 (IntAct/BioGRID) [PMID 25852190]; TELO2 (IntAct/BioGRID) [PMID 32707033].
IRAK1 interacts with TICAM2 (HPRD) [PMID 12721283]; TIFA (BioGRID/HPRD) [PMID 12566447]; TIMM50 (IntAct/BioGRID) [PMID 25852190]; TIRAP (IntAct/BioGRID) [PMID 21903422, 33961781]; TLR2 (BioGRID/HPRD) [PMID 10395652]; TLR4 (BioGRID/HPRD) [PMID 9625770, 21911421]; TLR9 (BioGRID) [PMID 21911421]; TMEM165 (IntAct/BioGRID) [PMID 32707033]; TNFAIP3 (BioGRID) [PMID 21220427]; TNFRSF13B (IntAct/BioGRID) [PMID 20676093]; TNIP1 (BioGRID) [PMID 35213742]; TNIP2 (BioGRID) [PMID 27609421]; TOLLIP (IntAct/BioGRID/HPRD) [PMID 10854325, 11397809, 15388348, 16024789, 16107720, 17113392 and 5 more]; TOMM70 (BioGRID) [PMID 21903422]; TOP3B (BioGRID) [PMID 35748872]; TRAF4 (BioGRID/HPRD) [PMID 16052631]; TRAF6 (BIND/IntAct/BioGRID/HPRD) [PMID 8837778, 9374458, 10383454, 10747026, 10920205, 11259596 and 35 more]; TRIM14 (BioGRID) [PMID 29053956]; TRIM32 (BioGRID) [PMID 21903422]; TRIM66 (BioGRID) [PMID 31753913]; TRIM67 (BioGRID) [PMID 36215168]; TRMT2A (BioGRID) [PMID 24981860]; TRNAU1AP (IntAct/BioGRID) [PMID 32707033]; TTI1 (IntAct/BioGRID) [PMID 32707033]; TUBG1 (IntAct/BioGRID) [PMID 32707033].
IRAK1 interacts with UBC (IntAct) [PMID 16884718]; UNC45A (IntAct/BioGRID) [PMID 32707033]; UNC93B1 (IntAct/BioGRID) [PMID 21903422, 30833792]; UPP1 (BioGRID) [PMID 33961781]; URI1 (IntAct/BioGRID) [PMID 32707033]; USP9X (IntAct/BioGRID) [PMID 32707033]; VAPB (BioGRID) [PMID 34948065]; VASP (BioGRID) [PMID 20044140]; VBP1 (IntAct/BioGRID) [PMID 32707033]; VIM (BioGRID) [PMID 34079125]; WWOX (BioGRID) [PMID 30619736]; XPO1 (IntAct/BioGRID) [PMID 26673895, 32707033]; XPOT (IntAct/BioGRID) [PMID 32707033]; YTHDC2 (IntAct/BioGRID) [PMID 21903422, 32707033]; YTHDF2 (IntAct/BioGRID) [PMID 32707033]; ZXDC (BioGRID) [PMID 24981860].
IRAK1 is in a complex with IRAK2 (CORUM) [PMID 10383454]; IRAK3 (CORUM) [PMID 10383454]; IRAK4 (CORUM) [PMID 12217523, 12496252, 12620219]; PELI1 (CORUM) [PMID 12496252]; TRAF6 (CORUM) [PMID 10465784, 12217523, 12496252, 12620219].